GO term: alpha-(1,2)-fucosyltransferase activity
Species: Arabidopsis thaliana
Database: Gene Ontology annotations
Description: Catalysis of the transfer of an L-fucosyl group from GDP-beta-L-fucose to an acceptor molecule to form an alpha-(1->2) linkage.
Identifier: GO:0031127
Synonyms: alpha-(1->2)-fucosyltransferase activity; alpha-1,2-fucosyltransferase activity
Parent terms: is a fucosyltransferase activity
Child terms with annotated genes: galactoside 2-alpha-L-fucosyltransferase activity (10)
Aspect: molecular function
Evidence codes: IBA biological aspect of ancestor; IGI genetic interaction

Genes annotated directly (2):
- FUT4 (fucosyltransferase 4): enables, IGI with FUT6 PMID:24667545; IBA
- FUT6 (fucosyltransferase 6): enables, IGI with FUT4 PMID:24667545; IBA

Genes annotated directly: enables, IBA (8):
- FT1 (fucosyltransferase 1)
- FUT10 (fucosyltransferase 10)
- FUT2 (fucosyltransferase 2)
- FUT3 (fucosyltransferase 3)
- FUT5 (fucosyltransferase 5)
- FUT7
- FUT8 (fucosyltransferase 8)
- FUT9 (fucosyltransferase 9)
